microRNA set: Th17 cell differentiation
Species: Rattus norvegicus
Database: miEAA, KEGG mature

microRNAs (18):
rno-miR-1-3p, rno-miR-124-3p, rno-miR-146a-5p, rno-miR-17-5p, rno-miR-199a-5p, rno-miR-203a-3p, rno-miR-206-3p, rno-miR-21-5p, rno-miR-24-3p, rno-miR-27a-3p, rno-miR-27b-3p, rno-miR-290, rno-miR-29a-3p, rno-miR-350, rno-miR-433-3p, rno-miR-499-5p, rno-miR-98-5p, rno-miR-9a-5p
